# ZNF45 (zinc finger protein 45)

Organism: Homo sapiens
Source: ChEA3 tissue library, osteoblast
Content: genes co-expressed with the factor in samples of this tissue

Co-expressed genes (300):
ZNF134, ZNF287, ZNF112, ZNF614, MFAP3, OR2C3, AMMECR1L, SCAF11, ZNF420, ABHD13, KIAA0232, USP38, SCYL2, PAFAH1B1, RC3H2, NCKAP1, ZDHHC17, ZNF671, FSTL1, DAAM1, YTHDC2, ZNF582, RALGAPB, ZNF615, OTUD4,
RNF19A, ZNF597, SLC37A3, ZNF354C, PLEKHA8, LATS1, SETD2, EDIL3, HIPK1, AGL, TBCEL, MAN1A2, DNAJB14, ANKRD13C, ZNF189, ATAD1, ATP11B, RAB3GAP1, SLC9A6, TNKS2, TM9SF3, RIMKLB, LPGAT1, KMT5B, ZBTB11,
AFAP1, SGPL1, DESI2, DPP8, ZNF418, NAP1L3, TRAPPC11, CMTM4, FAN1, ZNF879, TASOR2, ZNF12, TMEM87A, ZNF304, NAA30, ADSS2, ZFP28, FAM91A1, SGMS2, HYCC2, TGFBR1, ZNF154, LRP6, IDE, AP4E1,
AFF4, CAMSAP2, ZMYND11, ZNF81, ARMCX5, TMEM117, CLCC1, ZNF260, SEC24B, ZNF181, ODR4, KLHL20, ARID4B, RP1-290F12.3, PDIK1L, ZNF613, ZFYVE16, KIF1B, B3GALNT1, ZFP3, VCAN, INPP4A, VPS54, FHIP2A, TMEM168,
CUL3, MARCHF6, PHLDB2, FBXW11, ZNF454, MIA3, CALD1, CALHM5, ZNF30, ZNF449, SOS2, DDI2, SPAST, UBR3, ZNF197, WDR47, SEL1L, SLC35F4, CSPP1, PRKACB, NF1, FEM1B, ZNF594, GNAQ, DHX36,
PTPN21, EOGT, HIVEP1, ATRN, FKTN, CMTR2, ZNF816, RNF103, LMBR1, PARVA, CCDC126, ZFR, NIPBL, BMPR2, ZKSCAN8, DICER1, METTL14, EDEM3, GPR107, ZNF491, CAPN7, MAPK1, HERC2P10, CCN2, NAPEPLD,
AZIN1, C21orf140, RNF6, CHST15, VN1R83P, NEMF, ZHX1, MYSM1, MYLK4, GSK3B, CCNT2, TRIM4, SUN1, DOP1A, GGNBP2, PDZD8, SLC38A2, ZNF566, FBXO3, RBAK, ZNF655, FBXO30, UBXN4, WWP1, XPNPEP1,
FBXO11, SLC4A4, DPY19L4, FZD6, PON2, SENP6, IREB2, RP11-508N22.9, ZNF136, RNF146, VPS36, TMEM167B, FAM13B, ZNF616, EVI5, PAXBP1, MAP9, ROR1, SS18L1, ZNF329, MAP4K5, IGLV5-52, KLHL9, PPM1B, PRKD3,
PLEKHG4, PARG, TRAF5, VCPKMT, MTDH, HECTD2, ZNF322, ZNF235, ZNF649, DSTNP1, LANCL1, CTD-2623N2.3, LIG4, WDR26, VPS13A, CD101, EXD2, PCDHGB1, HMG20A, ELMOD2, SLC30A4, TEAD1, RANBP17, MARCHF7, ATL1,
ZSCAN32, SMC5, ZNF641, ZNF10, DHX29, ZBED5, PGAP1, MYNN, OGA, DCAF17, AKAP11, RP11-295P9.13, TM9SF2, SON, LUZP1, ZNF623, SSUH2, ZNF569, ANXA9, NUFIP2, STK38, CILK1, TRIM13, PTAR1, ZNF248,
AP5M1, FZD7, FBXL17, ANKRD6, CDC37L1, ZNF776, ZNF146, BPTF, SOS1, NCOA7, MAN2A1, PALS1, ZNF548, HEATR5A, BTN2A3P, MTMR9, PRMT9, RNF180, UBR2, SPIN3, MED23, ANKRD50, MIER3, GNPDA2, ZNF852,
MAP2K4, CROT, ANKRD17, EXOC8, ZNF17, ELOCP19, ZNF800, TMEM181, FAR1, CR2, TMX3, CTTNBP2NL, UTP14C, ZBTB33, ZMAT3, ZFP69B, RAB30, BNIP2, PPM1A, VCL, ETAA1, JKAMP, DNAJC3, ZDHHC21, ZNF354A
